Disease: autosomal recessive nonsyndromic deafness 114
Species: Xenopus laevis
Database: Alliance of Genome Resources disease annotations
Description: An autosomal recessive nonsyndromic deafness characterized by congenital profound sensorineural hearing loss that has material basis in homozygous or compound heterozygous mutation in the GRAP gene on chromosome 17p11.2.
Identifier: DOID:0111642
Synonyms: autosomal recessive deafness 114; DFNB114; hearing loss, autosomal recessive 114
Parent terms: is a autosomal recessive nonsyndromic deafness
Evidence codes: IEA electronic annotation

Associated genes (2):
- grap.L (GRB2 related adaptor protein L homeolog): implicated via orthology, IEA based on GRAP (Hsa)
- grap.S (GRB2 related adaptor protein S homeolog): implicated via orthology, IEA based on GRAP (Hsa)
